ANKRD22 (Homo sapiens): relations recorded in MSigDB transcription factor motif sets

ANKRD22 has its expression controlled by CEBPD; HSF1; JUN; NFE2; TCF3; ZEB1.